# progressive osseous heteroplasia

Organism: Mus musculus
Source: Alliance of Genome Resources disease annotations
Evidence codes: IEA electronic annotation

A syndrome characterized by infantile onset of dermal ossification followed by progressive bone formation in skeletal muscle and deep fascia that has material basis in heterozygous loss of function mutation in the Gs-alpha isoform of the GNAS gene on chromosome 20q13.32.

Associated genes (8):
- Bglap (bone gamma carboxyglutamate protein): marker via orthology, IEA based on BGLAP (Hsa)
- Bglap2 (bone gamma-carboxyglutamate protein 2): marker via orthology, IEA based on BGLAP (Hsa)
- Bglap3 (bone gamma-carboxyglutamate protein 3): marker via orthology, IEA based on BGLAP (Hsa)
- Bmp4 (bone morphogenetic protein 4): marker via orthology, IEA based on BMP4 (Hsa)
- Ctnnb1 (catenin beta 1): marker via orthology, IEA based on CTNNB1 (Hsa)
- Gnas (GNAS complex locus): implicated via orthology, IEA based on GNAS (Hsa)
- Sparc (secreted acidic cysteine rich glycoprotein): marker via orthology, IEA based on SPARC (Hsa)
- Spp1 (secreted phosphoprotein 1): marker via orthology, IEA based on SPP1 (Hsa)

Identifier: DOID:0111535
Synonyms: cutaneous ossification; ectopic ossification familial type; familial ectopic ossification; osteodermia; osteoma cutis; osteosis cutis
Parent terms: is a autosomal dominant disease; is a syndrome; is a Metabolic Bone Diseases; is a Heterotopic Ossification; is a Genetic Skin Diseases
